ALDH3A2 (Homo sapiens): relations recorded in curated interaction databases

ALDH3A2 interacts with ACBD5 (BioGRID) [PMID 34079125]; ACTR3 (BioGRID) [PMID 34079125]; ADCK2 (IntAct/BioGRID) [PMID 32707033]; ADIPOR2 (BioGRID) [PMID 35993436]; AIFM1 (BioGRID) [PMID 34079125]; AIM2 (IntAct/BioGRID) [PMID 25665578]; AKAP1 (BioGRID) [PMID 34079125]; ALDH3A1 (IntAct/BioGRID) [PMID 28514442, 33961781]; ALK (IntAct/BioGRID) [PMID 35384245]; ANAPC2 (BioGRID) [PMID 34079125]; ANLN (BioGRID) [PMID 31586073]; ARFGEF1 (BioGRID) [PMID 26186194]; ARMC5 (BioGRID) [PMID 35687106]; ARMC6 (BioGRID) [PMID 33961781]; ARMC8 (BioGRID) [PMID 29911972]; ATG2A (IntAct) [PMID 31412244]; ATL3 (IntAct/BioGRID) [PMID 26496610]; ATP2A1 (BioGRID) [PMID 34079125]; ATP5MG (BioGRID) [PMID 26344197]; ATP6V1C1 (BioGRID) [PMID 26344197]; ATR (IntAct/BioGRID) [PMID 26186194, 28514442, 33961781]; AXL (BioGRID) [PMID 35022314]; B2M (IntAct) [PMID 28169297]; B3GAT1 (BioGRID) [PMID 34079125]; BCAP31 (BioGRID) [PMID 34079125].
ALDH3A2 interacts with BIRC3 (BioGRID) [PMID 30948266]; BRAT1 (BioGRID) [PMID 26186194, 33961781]; BRD7 (BioGRID) [PMID 30940648]; BTRC (BioGRID) [PMID 25900982]; C9orf78 (BioGRID) [PMID 35241646]; CAND1 (IntAct/BioGRID) [PMID 21145461]; CAND2 (IntAct/BioGRID) [PMID 26186194, 28514442, 33961781]; CANX (IntAct/BioGRID) [PMID 29568061, 35271311]; CAPZA2 (IntAct/BioGRID) [PMID 26496610]; CBL (BioGRID) [PMID 36470425]; CCDC47 (BioGRID) [PMID 35271311]; CCDC6 (BioGRID) [PMID 35384245]; CCND1 (BioGRID) [PMID 21654808]; CCNF (BioGRID) [PMID 36114006]; CDC42 (BioGRID) [PMID 31871319]; CDS1 (BioGRID) [PMID 35271311]; CDS2 (BioGRID) [PMID 35271311]; CEP135 (IntAct/BioGRID) [PMID 26638075, 34079125]; CEP19 (IntAct/BioGRID) [PMID 26638075]; CFTR (IntAct) [PMID 36012204]; CIAO1 (BioGRID) [PMID 37689310]; CIP2A (IntAct/BioGRID) [PMID 26186194, 28514442, 33961781]; CKAP4 (BioGRID) [PMID 34079125]; CNR2 (IntAct/BioGRID) [PMID 31616248]; COPB2 (BioGRID) [PMID 35271311].
ALDH3A2 interacts with COPS5 (BioGRID) [PMID 31950832]; COQ8A (IntAct/BioGRID) [PMID 32707033]; COX14 (IntAct/BioGRID) [PMID 29568061]; CTDNEP1 (IntAct/BioGRID) [PMID 27880917]; CUL3 (IntAct/BioGRID) [PMID 21145461, 35563538]; CXADR (BioGRID) [PMID 34079125]; CYP2C9 (BioGRID) [PMID 34079125]; DCAF11 (BioGRID) [PMID 37689310]; DDR2 (IntAct/BioGRID) [PMID 35384245]; DDRGK1 (BioGRID) [PMID 32807901]; DDX20 (BioGRID) [PMID 26186194]; DERL1 (BioGRID) [PMID 34079125]; DHFR2 (BioGRID) [PMID 34079125]; DNAJA2 (BioGRID) [PMID 33957083]; DNAJC1 (BioGRID) [PMID 33957083]; DNAJC14 (BioGRID) [PMID 33957083]; DNAJC16 (BioGRID) [PMID 33957083]; DNAJC25 (BioGRID) [PMID 33957083]; DNAJC7 (BioGRID) [PMID 33957083]; DOT1L (BioGRID) [PMID 35850772]; DYM (BioGRID) [PMID 33961781]; ECT2 (BioGRID) [PMID 31586073]; EDEM1 (BioGRID) [PMID 32423001]; EGFR (IntAct/BioGRID) [PMID 23956138, 35384245]; EIF4G3 (BioGRID) [PMID 26186194].
ALDH3A2 interacts with ELOVL5 (BioGRID) [PMID 34079125]; EMD (BioGRID) [PMID 34079125]; EPHA5 (IntAct/BioGRID) [PMID 35384245]; EPHA8 (IntAct/BioGRID) [PMID 35384245]; ERBB2 (IntAct/BioGRID) [PMID 35384245]; ERBB3 (IntAct/BioGRID) [PMID 35384245]; ERGIC1 (BioGRID) [PMID 34079125]; ERGIC2 (BioGRID) [PMID 34079125]; ESR1 (IntAct/BioGRID) [PMID 31527615]; ESR2 (BioGRID) [PMID 29509190]; EVC2 (IntAct/BioGRID) [PMID 26638075]; EXD2 (BioGRID) [PMID 32877691]; EZH2 (BioGRID) [PMID 36517590]; FAF2 (BioGRID) [PMID 26389662]; FAM20C (BioGRID) [PMID 32149426]; FANCC (IntAct/BioGRID) [PMID 34591612]; FANCD2 (IntAct/BioGRID) [PMID 26186194, 28514442, 33961781]; FBXL12 (BioGRID) [PMID 26124079]; FGFR1 (IntAct/BioGRID) [PMID 35384245]; FGFR3 (IntAct/BioGRID) [PMID 35384245]; FIRRM (IntAct/BioGRID) [PMID 26496610]; FIS1 (BioGRID) [PMID 32877691]; FKBP8 (BioGRID) [PMID 32877691]; FLT4 (IntAct/BioGRID) [PMID 35384245]; FZR1 (BioGRID) [PMID 33306668].
ALDH3A2 interacts with G3BP1 (IntAct) [PMID 34901782]; GABARAP (IntAct) [PMID 20562859]; GABARAPL1 (IntAct) [PMID 20562859]; GABARAPL2 (IntAct) [PMID 20562859]; GEMIN4 (BioGRID) [PMID 26186194, 33961781]; GFAP (BioGRID) [PMID 34079125]; GJA1 (BioGRID) [PMID 34079125]; GJD3 (BioGRID) [PMID 34079125]; GORASP1 (BioGRID) [PMID 34079125]; HAX1 (BioGRID) [PMID 32877691]; HEATR1 (BioGRID) [PMID 26186194, 33961781]; HNF1A (BIND) [PMID 14988562]; HOOK2 (IntAct/BioGRID) [PMID 26186194, 28514442, 33961781]; HRAS (IntAct) [PMID 30194290]; HSCB (IntAct/BioGRID) [PMID 28380382]; HSD17B11 (BioGRID) [PMID 34079125]; HSD3B7 (BioGRID) [PMID 34079125]; HSPA6 (BioGRID) [PMID 33957083]; HSPA8 (IntAct/BioGRID) [PMID 29568061]; HUWE1 (BioGRID) [PMID 25147182]; IFITM3 (IntAct/BioGRID) [PMID 30833792]; IFT27 (IntAct) [PMID 27173435]; IGF1R (IntAct/BioGRID) [PMID 35384245]; INSR (IntAct/BioGRID) [PMID 35384245]; INSRR (IntAct/BioGRID) [PMID 35384245].
ALDH3A2 interacts with INTS1 (IntAct/BioGRID) [PMID 26186194, 28514442, 33961781]; INTS12 (IntAct/BioGRID) [PMID 26186194, 28514442, 33961781]; INTS3 (BioGRID) [PMID 26186194]; IPO13 (IntAct/BioGRID) [PMID 26186194, 28514442, 33961781]; KCNK3 (IntAct) [PMID 36012204]; KIF14 (BioGRID) [PMID 31586073]; KIF23 (BioGRID) [PMID 31586073]; KPNB1 (IntAct/BioGRID) [PMID 26496610]; KRAS (IntAct) [PMID 30194290]; KRT18 (BioGRID) [PMID 34079125]; LAMP1 (IntAct/BioGRID) [PMID 29568061, 34079125]; LAMP2 (BioGRID) [PMID 34079125]; LAMP3 (BioGRID) [PMID 34079125]; LAMTOR1 (BioGRID) [PMID 34079125]; LMAN1 (BioGRID) [PMID 34079125]; LMBR1L (BioGRID) [PMID 31073040]; LMNA (IntAct/BioGRID) [PMID 22412018, 29568061, 34079125]; LMNB1 (BioGRID) [PMID 34079125]; LNPK (BioGRID) [PMID 34079125]; LRRC59 (BioGRID) [PMID 34079125]; LTN1 (IntAct/BioGRID) [PMID 26186194, 28514442, 33961781]; MAD2L2 (BioGRID) [PMID 30022168]; MAP1LC3A (IntAct) [PMID 20562859]; MAP2K7 (IntAct/BioGRID) [PMID 32707033]; MAPK4 (IntAct/BioGRID) [PMID 32707033].
ALDH3A2 interacts with MAPRE1 (BioGRID) [PMID 35271311]; MARCHF5 (BioGRID) [PMID 32877691]; MARCKS (BioGRID) [PMID 34079125]; MFN2 (BioGRID) [PMID 32877691]; MME (IntAct/BioGRID) [PMID 17342744]; MMS19 (BioGRID) [PMID 22678362]; MS4A4A (IntAct/BioGRID) [PMID 30833792]; MTCH1 (BioGRID) [PMID 32877691]; MTCH2 (BioGRID) [PMID 26344197, 32877691]; MTMR7 (BioGRID) [PMID 28675297]; MTX2 (BioGRID) [PMID 32877691]; MUSK (IntAct/BioGRID) [PMID 35384245]; MYC (BIND) [PMID 12808131]; NAA40 (BioGRID) [PMID 33916271]; NCAPH2 (IntAct/BioGRID) [PMID 26186194, 28514442, 33961781]; NCDN (BioGRID) [PMID 28561026]; NDN (BioGRID) [PMID 32529326]; NELFB (BioGRID) [PMID 20305087]; NINL (IntAct/BioGRID) [PMID 26638075]; NPC1 (BioGRID) [PMID 33144569]; NRAS (IntAct/BioGRID) [PMID 30194290]; NTRK1 (IntAct/BioGRID) [PMID 35384245]; NTRK3 (IntAct/BioGRID) [PMID 35384245]; NUP155 (BioGRID) [PMID 34079125]; NUTM2F (IntAct) [PMID 35016035].
ALDH3A2 interacts with OCIAD1 (BioGRID) [PMID 32877691]; OPA1 (BioGRID) [PMID 32877691]; OTULINL (BioGRID) [PMID 31056421]; P2RY6 (IntAct/BioGRID) [PMID 30833792]; PANX1 (BioGRID) [PMID 34079125]; PCM1 (BioGRID) [PMID 35384245]; PDGFRA (IntAct/BioGRID) [PMID 35384245]; PDGFRB (IntAct/BioGRID) [PMID 35384245]; PEX14 (BioGRID) [PMID 34079125]; PEX3 (BioGRID) [PMID 34079125]; PGRMC1 (BioGRID) [PMID 35271311]; PHB1 (BioGRID) [PMID 27025967]; PLEKHA4 (BioGRID) [PMID 31091453]; PLGRKT (IntAct) [PMID 29568061]; PMAIP1 (BioGRID) [PMID 32913203]; POMK (IntAct/BioGRID) [PMID 32707033]; PPP4R3B (IntAct/BioGRID) [PMID 26186194, 28514442, 33961781]; PPP6R1 (IntAct/BioGRID) [PMID 24255178]; PPP6R2 (IntAct/BioGRID) [PMID 24255178]; PRKCI (IntAct/BioGRID) [PMID 31980649]; PRKN (BioGRID) [PMID 35256949, 35509820]; PTPN1 (BioGRID) [PMID 32877691]; PTRH2 (BioGRID) [PMID 29568061]; PXMP2 (BioGRID) [PMID 34079125]; RAB11A (BioGRID) [PMID 34079125, 37232246].
ALDH3A2 interacts with RAB25 (BioGRID) [PMID 37232246]; RAB35 (BioGRID) [PMID 34079125]; RAB3B (BioGRID) [PMID 34079125]; RAB4A (BioGRID) [PMID 34079125, 37232246]; RAB5A (BioGRID) [PMID 34079125]; RAB5C (BioGRID) [PMID 34079125]; RAB7A (BioGRID) [PMID 34432599]; RAB9A (BioGRID) [PMID 34079125]; RAC1 (IntAct/BioGRID) [PMID 31871319, 31980649]; RAC2 (BioGRID) [PMID 31871319]; RAC3 (BioGRID) [PMID 31871319]; RECQL4 (BioGRID) [PMID 29229926]; REEP5 (BioGRID) [PMID 34079125]; RELA (BioGRID) [PMID 35271311]; RER1 (BioGRID) [PMID 35271311]; RET (IntAct/BioGRID) [PMID 35384245]; RHBDD1 (BioGRID) [PMID 31177093]; RHBDF2 (BioGRID) [PMID 31177093]; RHOA (BioGRID) [PMID 31871319]; RHOBTB1 (BioGRID) [PMID 31871319]; RHOC (BioGRID) [PMID 31871319]; RHOD (BioGRID) [PMID 31871319]; RHOF (BioGRID) [PMID 31871319]; RHOG (BioGRID) [PMID 31871319]; RHOH (BioGRID) [PMID 31871319].
ALDH3A2 interacts with RHOT2 (BioGRID) [PMID 32877691]; RIN3 (IntAct/BioGRID) [PMID 32552912]; RMDN3 (BioGRID) [PMID 32877691]; RND1 (BioGRID) [PMID 31871319]; RND2 (BioGRID) [PMID 31871319]; RNF4 (BioGRID) [PMID 29180619]; RNF43 (BioGRID) [PMID 34702444]; ROR2 (IntAct/BioGRID) [PMID 35384245]; ROS1 (IntAct/BioGRID) [PMID 35384245]; RPN1 (BioGRID) [PMID 34079125]; RPN2 (BioGRID) [PMID 34079125]; RPS6KA5 (IntAct/BioGRID) [PMID 32707033]; RTN4 (BioGRID) [PMID 35271311]; RUFY1 (BioGRID) [PMID 36282215]; SAAL1 (BioGRID) [PMID 26186194, 33961781]; SACM1L (BioGRID) [PMID 35271311]; SEC61B (BioGRID) [PMID 32788342, 34079125, 35271311]; SEC62 (BioGRID) [PMID 34079125]; SEC63 (BioGRID) [PMID 33957083]; SLC15A3 (IntAct/BioGRID) [PMID 30833792]; SLC16A11 (IntAct) [PMID 28666119]; SLC25A3 (BioGRID) [PMID 26344197]; SLC25A46 (BioGRID) [PMID 32877691]; SLC9A6 (IntAct/BioGRID) [PMID 28514442, 33961781]; SMPD1 (BioGRID) [PMID 26186194].
ALDH3A2 interacts with SMYD3 (IntAct/BioGRID) [PMID 24981860]; SPTLC1 (BioGRID) [PMID 35271311]; SPTLC2 (BioGRID) [PMID 35271311]; SSR1 (BioGRID) [PMID 34079125]; ST7 (BioGRID) [PMID 29395067]; STAG2 (IntAct/BioGRID) [PMID 26186194, 28514442, 33961781]; STIM1 (BioGRID) [PMID 34079125]; STIP1 (BioGRID) [PMID 33239621]; STK32C (IntAct/BioGRID) [PMID 32707033]; STK36 (BioGRID) [PMID 33961781]; STX4 (BioGRID) [PMID 34079125]; STX6 (BioGRID) [PMID 34079125]; STX7 (BioGRID) [PMID 34079125]; STYK1 (IntAct/BioGRID) [PMID 32707033, 35384245]; SYNE3 (BioGRID) [PMID 34079125]; SYVN1 (BioGRID) [PMID 31056421]; TBC1D15 (IntAct/BioGRID) [PMID 26186194, 28514442, 33961781]; TBC1D9B (IntAct/BioGRID) [PMID 26186194, 28514442, 33961781]; TBX5 (BioGRID) [PMID 35182466]; TCTN2 (IntAct/BioGRID) [PMID 26638075]; TCTN3 (IntAct/BioGRID) [PMID 26638075]; TGOLN2 (BioGRID) [PMID 35696571]; THADA (BioGRID) [PMID 26186194]; TMED10 (BioGRID) [PMID 35271311]; TMEM106B (BioGRID) [PMID 33545068].
ALDH3A2 interacts with TMEM17 (IntAct/BioGRID) [PMID 26638075]; TMEM216 (IntAct/BioGRID) [PMID 26638075]; TMEM237 (IntAct/BioGRID) [PMID 26638075]; TMPO (BioGRID) [PMID 34079125]; TMT1A (BioGRID) [PMID 34079125]; TNFSF13B (IntAct/BioGRID) [PMID 30833792]; TOMM20 (IntAct/BioGRID) [PMID 29568061]; TOMM22 (IntAct/BioGRID) [PMID 29568061]; TPTE (IntAct/BioGRID) [PMID 28330616, 28675297]; TRIM67 (BioGRID) [PMID 36215168]; TSC2 (BioGRID) [PMID 26186194]; TTC12 (BioGRID) [PMID 33961781]; TUBA1C (IntAct/BioGRID) [PMID 26496610]; UBQLN1 (BioGRID) [PMID 30442662]; UBQLN2 (BioGRID) [PMID 30442662]; UFL1 (BioGRID) [PMID 32807901]; UNC93B1 (IntAct/BioGRID) [PMID 30833792]; UQCRQ (BioGRID) [PMID 26344197]; USP50 (IntAct/BioGRID) [PMID 19615732]; VAPA (BioGRID) [PMID 35271311]; VAPB (BioGRID) [PMID 35271311]; VCP (BioGRID) [PMID 35562734]; VIRMA (BioGRID) [PMID 29507755]; VPS8 (IntAct/BioGRID) [PMID 26186194, 28514442, 33961781]; WDR5 (BioGRID) [PMID 33022573].
ALDH3A2 interacts with WSB2 (BioGRID) [PMID 37689310]; WWOX (BioGRID) [PMID 30619736]; XPO4 (IntAct/BioGRID) [PMID 26186194, 28514442, 33961781]; YWHAZ (BioGRID) [PMID 35271311]; ZDHHC5 (IntAct) [PMID 31402609]; ZFPL1 (BioGRID) [PMID 34079125]; ZRANB1 (BioGRID) [PMID 35944360].